# oxidoreductase activity, acting on paired donors, with incorporation or reduction of molecular oxygen, reduced pteridine as one donor, and incorporation of one atom of oxygen

Organism: Drosophila melanogaster
Source: Gene Ontology annotations
Aspect: molecular function
Evidence codes: IEA electronic annotation

Catalysis of an oxidation-reduction (redox) reaction in which hydrogen or electrons are transferred from reduced pteridine and one other donor, and one atom of oxygen is incorporated into one donor.

Genes annotated directly (3):
- Hn (Henna): enables, IEA
- ple (pale): enables, IEA
- Trhn (Tryptophan hydroxylase neuronal): enables, IEA

Identifier: GO:0016714
Parent terms: is a monooxygenase activity; is a oxidoreductase activity, acting on paired donors, with incorporation or reduction of molecular oxygen
Child terms with annotated genes: phenylalanine 4-monooxygenase activity (2); tryptophan 5-monooxygenase activity (2); tyrosine 3-monooxygenase activity (1)
